Organism: Homo sapiens
Source: DIANA-TarBase v9 (part 1 of 2)

Targets supported by CLASH, PAR-CLIP (2):
SMYD1, TPM4

Targets supported by Chimeric fragments (10):
ANKZF1 BBS10 EN2 FAM171B FBXL5 HOXA5 PRMT1 RWDD1 SNX2 ZFP82

Targets supported by Chimeric fragments, HITS-CLIP (2):
ACTR2, STAU1

Targets supported by Chimeric fragments, HITS-CLIP, PAR-CLIP (6):
DYNLL2, CNOT6, SYBU, MCM4, DYNC1H1, FOXK1

Targets supported by Chimeric fragments, PAR-CLIP (4):
DNMBP FAM53C RPL27A TMED9

Targets supported by HITS-CLIP (2101):
C22orf39, ZSWIM6, CDAN1, PEX5L, CPS1, SETX, ASPA, SKIL, BLZF1, CKAP2, HOXC11, ZBED4, CREBL2, MLLT3, PDZD2, HMGA2, ATF2, KIF13B, ADAMTS5, ATRX, DHCR24, SNX16, DBNL, RAB8B, FAM20A,
LRP6, RYBP, ABLIM2, VPS41, DELE1, PINK1, GAS2L3, ADAM22, ATM, ZNF622, SOX2, ACOX3, FOS, SPATA20, SCOC, PDE1B, FST, PHAF1, H3C3, TAGLN3, LOC128092253, ZNF280C, VPS26B, XRN2, FBXO5,
UVRAG, FHDC1, STAG1, PLEKHM2, SALL3, CHST3, UBA6, UBQLN2, SCAMP1, PSKH1, TRPM4, DYNLT1, ATP1B2, CNRIP1, SH3BGRL, C21orf91, SMIM13, FMNL1, RFT1, MAPRE2, ZBTB37, TAFAZZIN, BSN, VMA12, WAPL,
WSB1, SRP68, CHL1, CCNF, APBB2, GTF3C3, SLAIN2, NFYB, PRSS16, ADCK1, GGA2, SEPHS2, SLC9A3, NUP133, DLGAP5, EXO5, L1CAM, SHTN1, FBXW5, MARCHF9, DNAJC15, RNF150, ENSG00000268173, SLK, ENTR1,
RNF146, CAP1, CREB3L4, KIF11, CGA, NCOA2, SMIM15, SPIDR, CARMIL1, SNX27, VPS33B, GSK3A, ZNF830, NEK9, ARL2BP, TRIM26, MOAP1, IGFBP3, TPP2, ITSN2, SMOC2, ASTN2, CTDSP2, CTNNBL1, CCNJ,
ATOH8, SDHC, NSMCE4A, GPATCH1, SCARB2, XBP1, SSR2, INTS3, YPEL2, CNKSR3, CLIP4, PAK2, ENSG00000268083, MKRN2, MEF2A, INTS8, ENSG00000289761, HMMR, DALRD3, DDB1, ZNF410, ZNRF3, ROBO4, AFF1, AFAP1,
VCAN, ENSG00000289690, PSMD4, CACNA2D1, ZBTB6, CUX2, MAGED2, RNF168, NDRG4, SNX19, ANK3, MUC5AC, OBSCN, TRANK1, SBF2, MAP4K3, PRRC2B, SERBP1, JADE1, MYO10, TWSG1, CPA1, BROX, KRIT1, TANGO6,
HSF2, TPX2, PSMD14, CERS1, GABPB1, TCERG1L, SEC24B, APEH, TMCO6, NSMF, ENSG00000273154, BRMS1, CLASP1, SLC35D2, SACM1L, SLITRK4, DOCK4, EHF, CDKN2AIP, USP28, SLC2A12, PEX39, HSF1, FRMD4A, MPP1,
ADAMTS17, ECHDC2, DORIP1, CCDC127, HMOX2, NOTCH2, GNAZ, CNOT8, ADRM1, UBXN7, DDX6, TSPAN15, TCOF1, GPS2, ZHX3, PLPPR1, CEP85, ASAP3, MON2, PPP4R2, ZNF654, TSPAN3, TRIP4, CDK6, TICRR,
RBFOX1, MXI1, CYP1B1, MEN1, GXYLT2, NR2C2, FBXL16, FEM1B, STYK1, RBMX2, IGF1R, DSCAM, HSPA4L, RGS4, ITM2C, SIN3B, DNALI1, BLOC1S5-TXNDC5, UGDH, SLC39A1, ENSG00000141979, PLA2G15, ZNF641, XRCC1, NEK2,
WNT10B, GTF2H3, HSDL1, PRKAR2B, MCM6, EPHA6, STK4, C15orf61, ENSG00000285779, DCTN6, NEMP1, ABT1, NCEH1, ETS1, AFTPH, UNC5A, TMEM150C, DHRS3, MAPK1IP1L, TMCC3, RGS7BP, BEND6, FAT4, KARS1, NUP43,
PIP5K1C, ZFYVE1, ARHGEF9, PCDHGC4, LTBP2, IFT27, PLSCR1, AFG3L2, VSIG10, CHST6, FBXO46, TUFT1, ENSG00000285837, PDLIM3, MBD5, ANK1, CTR9, RELCH, AP3B1, RHOT2, SPART, SOCS5, DPP9, RPS18, TAGLN,
LTV1, MFN2, CRELD1, PIP4K2B, CYFIP2, ZBTB1, MOCS2, ZFYVE9, DPYSL2, SLC44A5, PLXNA4, IL17D, SESN1, ATG2B, VARS2, MYBL1, GUCY1B1, ENSG00000285708, E2F3, HNRNPUL2-BSCL2, TCEAL1, PANX2, ASL, DDX18, UBR3,
IRF2BP2, CABIN1, CDON, SNRPN, MRFAP1, RPP14, RIPK4, SSR4, BRK1, VAMP1, TSNAX, EPB41L5, CHCHD2, TTL, SEZ6, NCOA3, PLEKHG6, PARVA, TGFBI, GAB1, DENND1A, PLXNC1, NBAS, FAM43B, STC1,
TPR, UGCG, G2E3, COPG1, BABAM2, RNPEPL1, PTAR1, COQ5, PDLIM1, QDPR, ENSG00000284820, KNTC1, TAF1, CYFIP1, SORBS2, DERL1, TRAF6, RNF220, BRINP1, SLC9A2, NTRK3, ISYNA1, ENSG00000255872, CC2D1A, MOB4,
PTEN, ENSG00000283149, ENSG00000284946, EHD4, UTP11, RPL7, BOD1, KAT14, PTX3, TIPARP, NEK10, PRKCA, LRCH4, NLGN4Y, SRGAP3, LCMT2, PLEKHA2, XPO7, PSENEN, ST8SIA2, CDH2, ENSG00000290263, PRMT9, CRYZL1, RPS6KA3,
LCMT1, PPP6C, FBN2, LDLRAP1, RICTOR, PFDN5, PDS5A, PDCD6IP, ILRUN, TLCD3A, LRIG2, XIRP1, WDR13, USP16, CA12, PSMD5, FUT8, PCNP, GABPB2, CLPS, ENSG00000272772, PPME1, EFNA5, MRPL39, WT1,
STN1, TSFM, CCNC, MYO5B, WSB2, ZNF275, ADGRB3, NOSIP, MYO1B, SESN3, LTAP1, LDAF1, GPX3, ABCB10, ITPR2, DLGAP1, CAMKK2, PTPRR, POLA1, RFC3, SIRPA, GPSM3, ENSG00000288698, IL6ST, MCM3AP,
FBXO42, FGFR1OP2, LONRF2, ASPM, PPP3CB, GALNT6, CD47, PGBD5, ATP11A, MARK3, SERPINF1, EIF2S3B, MAN1B1, NELFCD, HIBCH, HERC1, RTRAF, JAM3, RAB3A, RPS29, DIS3L, PPP1R9A, TMX2, ZNF326, PPP1R14B,
USP48, MDGA2, BCL7A, GTF2H2, ZBTB21, ANGEL2, SAP30L, AFG2B, EXOC2, BMP1, TRPM7, GOLPH3, NIPSNAP1, DPY19L1, KLHL31, PELP1, PROS1, GABRA1, PPP2R5B, PCID2, PEX5, KCNJ10, MATCAP1, HIGD1A, SALL4,
RAPGEF4, BARD1, OPA1, NCAPD2, CSTF2T, ENSG00000283321, PPP1R21, PCM1, IREB2, MPHOSPH9, ANKHD1, LRPPRC, PIK3C3, COL17A1, RBM4, RBM18, SPOPL, ACTR3, SYN2, PRPF6, RPL35A, TMED4, ABCC8, SYT7, SIAH3,
SYT13, ESR1, BCOR, GAS2L1, PPP2R5A, IFITM10, VPS13A, SHISA5, LUC7L, NECAB1, PRKAA1, NOP56, NAV2, TMED2, ANKFY1, CAMK2G, HNRNPK, ZMYM1, PRKCI, USB1, ARF6, VAPA, AP2A2, ZGRF1, PHF21A,
SLC25A27, ZNF324, PHYKPL, CAMTA2, PDLIM4, NDRG3, ENSG00000272617, CHIC2, NRAS, NUAK1, RAD51D, ASCL1, NLN, EGR3, SLC17A7, VWF, UNC13B, GPBP1, C1S, ELK4, SPATS2, TMTC3, FAF1, NDUFC2-KCTD14, KCNJ9,
YIPF3, ECPAS, STX16, NRDC, CTNNAL1, ATG2A, RBM27-POU4F3, ARMC8, HBA1, PACSIN1, SMARCA1, DNAH7, OXR1, ENSG00000285953, TTLL7, SNW1, ANKH, PPP1R12A, ENSG00000249319, ATP6V1G2-DDX39B, TRIM25, ZBTB16, GEMIN4, ABHD16A, RBMXL1,
PPARG, CACNG3, SCMH1, TSNAX-DISC1, YWHAZ, INSIG2, SLMAP, EHMT2, TMEM168, TIMP2, RNF144A, OAS2, ALG6, ENSG00000283782, DTNA, MED19, PRDM1, DCAF5, PEAK1, USP34, H2BC8, LIPT1, TRIM5, PSME3IP1, NRCAM,
ALDH6A1, JAKMIP2, KANSL1, COG3, ARID2, GRM3, RAD51, ISCA2, BCAR1, DHODH, NEXMIF, ATAD5, ANKRD28, EPB41L3, SNAP91, TMEM200A, CUL5, KIF21A, TMPO, HIP1R, LRP8, JMJD4, FRRS1L, PGR, KIF2A,
VIPAS39, HMGB3, WASHC5, NUDT16L1, COPS7A, H4C8, SEMA4F, PDE9A, SPAG9, ZFHX4, PCDH11X, AP3M1, WDR83OS, WDR35, PC, BRWD3, AFG2A, ANKRA2, GADD45GIP1, ZEB2, MAGOH, MSI2, MSL2, OPTN, USP51,
RMI1, SOCS4, AURKAIP1, PTBP2, F13A1, HNRNPH2, LARS1, ENSG00000288711, PTP4A1, GDF11, RUNX1T1, EFTUD2, TBCEL, VPS50, SMARCA2, KLHL3, GBF1, LPAR1, YKT6, IDE, CCDC177, PTPRG, ENSG00000214265, PEG3, ZFTRAF1,
RBM33, INSIG1, FAM24B-CUZD1, STRBP, LIFR, GSG1L, EMC8, GCH1, H3C13, CACNA1B, SNAP23, ENSG00000285839, PIGQ, ENSG00000282218, ZBED6, NAA80, TTC7B, RAPGEF2, DNAJA4, DGCR2, EP300, TTPAL, SRP72, TMEM138, TATDN2,
PAWR, TMEM276-ZFTRAF1, FAT3, JAG1, JAM2, FES, IFT70A, BTG2, SYNE2, ENSG00000285130, GID4, RARB, TFAP2C, ADGRG6, LMO7, LMF2, PPP2R5E, CTSB, ERBB2, PDS5B, DYRK1B, ZCCHC12, LRRC49, TRUB2, FOXA2,
MED24, DXO, MACF1, NPY1R, HS3ST3B1, SORT1, CCNY, ETV1, GGT7, CAMKV, ENSG00000255639, TMX2-CTNND1, ATCAY, MFSD12, SCAF1, GFRA1, FBN1, RIOK3, ATL3, TOB1, NCR3LG1, DPP3, NLRC5, ARHGEF1, DYNC1LI2,
KLF12, MPZL1, ATP2B2, ZNF365, CDK17, SCN1B, KDM6A, ENC1, MED14, TTLL4, IER3IP1, FLT1, IQGAP2, ATP6V1A, N4BP2, ARFGAP3, FANCF, MBOAT2, CNPY3, DLC1, PTDSS2, COLGALT1, APAF1, PPP1R37, GABRA3,
ARHGAP24, RPL36A-HNRNPH2, DOCK7, RHOBTB3, MINK1, CAPRIN2, ESPN, KCNIP4, RSBN1, FUT9, WDR73, STAT5B, PAIP2, CDIN1, BAG4, GALNT2, PAK1, IFT88, GOLGA4, SSBP3, LRFN3, XPC, NUMB, TRAP1, RNF24,
NANP, ALG9, EIF3F, RHBDD1, ARF1, MYO9B, ENSG00000286239, ENSG00000285238, RACGAP1, MATR3, TPTEP2-CSNK1E, GAP43, TAB1, USP37, RGPD1, SCP2, EIF2AK3, EGFR, FEZ1, ANKRD46, PHF8, PDK3, MDFIC, CDC73, GOLIM4,
FCHO1, PRPF19, CDK5R1, TAFA2, IPO9, NOP53, CNOT6L, PTPRZ1, MDH1, MAS1, NME2, IP6K2, ZBTB7C, SNAPC4, ST8SIA4, PFKM, NYNRIN, LAMA2, FAM168B, KRT12, MED9, YWHAE, TSLIG3B, USP27X, POLR1F,
SRSF11, THBS1, HGSNAT, UBN1, DDX54, TMEM158, PIK3CB, VPS33A, ASH1L, ZNF106, SDCBP, SUV39H2, TXLNA, SERTM1, PIGN, PLEKHA5, A2M, PFKFB3, GRIN1, GLI3, SLC43A3, SLC60A1, PSD, PSMG1, ENSG00000284989,
ZNF644, TBCC, PRTG, SLC22A17, RGCC, DDAH1, RO60, SRR, PDHA1, MCMBP, BACH2, LSM12, DDX11, CPTP, WDR36, CASP2, GOLGA8A, CORO1C, DNMT1, RHBDF1, RMND5A, ATP2B4, IDI1, CCNL2, ELOVL4,
ZNF460, DFFA, IGSF3, COQ9, TTC9, IP6K1, LRRTM2, PTPN12, CDC40, TRIM56, TP53, FAM237A, SCHIP1, ZFHX2, NDC1, GRM1, CLSTN1, APC2, EDEM3, CIAO2B, WNK3, TADA2B, SMIM14, ENSG00000287725, FKBP3,
ENSG00000258728, NKIRAS1, HIF1AN, NFASC, GTF2B, SLC37A3, FARS2, POLR3C, ENSG00000258653, INPP4A, GATAD2A, FOXP1, SLC12A6, SCG2, MAP2, DUSP1, TMOD1, OCRL, ATF6B, ZBTB47, SAFB, CUZD1, SAE1, DAAM1, CCDC88A,
GPM6A, NOS1AP, B4GALT3, SKP1, NUP160, GPC1, JADE3, RAI14, MED6, MICAL2, PTPRN2, POLR2B, BMP7, MED12, SACK1H, POT1, SPG11, PPP2R3A, MS4A7, KNL1, CDYL, DCP1B, MEX3B, AQP1, TRIM38,
ZFYVE21, ELMO1, HNRNPR, KCNN3, TJAP1, KLF3, DIXDC1, H3C7, EIF5B, NPEPPS, MYOM2, FAM149B1, HNRNPA3, UTP20, FBXO36, MAML2, PIP5K1A, SIX4, RFFL, GATA6, LTN1, PAQR3, TBL1XR1, SLC5A6, ZNF324B,
GLIPR2, HUNK, TBC1D9, DNAJC7, KCNK17, RPL32, GRM5, SLC52A3, BMPR2, IGFBP1, RAB5A, ENSG00000196826, OLFML2B, CKM, ADAT1, H2AC17, TOR1AIP2, ERBIN, PCYT2, SLC2A3, PHIP, TBC1D9B, HADH, TIMP1, IFIH1,
TGFB2, HERC3, GRIN2B, FOXG1, RASGEF1B, BEGAIN, PGS1, ELAVL1, LYPD6, PTER, MCM5, RAP2B, MEF2C, RTL8B, YTHDC2, SLC35F5, CCNDBP1, CLASP2, PRPSAP2, TXNDC15, ARNT2, TTC27, RSRC1, NCOA4, FCF1,
ATP10D, OSBPL11, VPS13C, WTAP, FBXO38, RBBP6, ERBB3, REXO2, TNR, BCAS1, DYRK2, BRD3, RAB3GAP2, EPG5, KIF2C, H2AC20, ZNF516, CDC50B, SAMD8, RPTOR, NARS1, SEZ6L, CUL1, NFATC3, CHST15,
MRPS18B, DPYSL5, RAE1, FOLR1, ANKRD45, CHKA, SLC26A2, NUP205, ABCA3, TRPC1, PPP2R1B, INO80E, FSD1L, CCDC71L, ASB1, GOLGB1, SUZ12, ASPNAT, DNAJA2, DTL, CCDC9, HEATR5B, NTRK2, KBTBD4, PREX1,
EOMES, TPCN2, GNG2, ZNF585B, TRIM33, ABCG2, NBEAL1, RAB23, ANKRD34A, PSMB5, SYT11, STYX, ISG20L2, DYRK4, FGD4, RCN2, NCDN, ATP2C1, TLN2, NBEA, ITGA5, STT3A, MPST, SAMD1, KRT7,
RNFT1, SLC39A6, ZC3H12C, INPP5J, VASH1, ASTN1, DHX57, GNAL, SLC36A4, DCHS1, PTPA, TTC21B, SRD5A3, SRRM4, SH3BP5, PTPRA, ELAVL3, MAPK6, XPOT, L3MBTL2, FGF1, DDX46, GNG5, ENSG00000286235, CA11,
ZNF385D, CD151, SEC24C, TENM2, ADGRB1, CSNK1G1, ENSG00000288550, PTPN9, SYNPO2L, NDUFA9, ZYG11A, EPB41L4A, OCA2, KPNA4, PTPRO, RPS6KA6, VPS18, FMNL2, STX16-NPEPL1, MAP1A, AMBRA1, ZBTB44, P4HA1, ANKRD39, TCF7L2,
ZBTB24, ATXN7, NME3, DTX3L, RCAN1, TSPAN7, CLIP3, ASPHD1, ENSG00000248235, RRAGC, CALB2, NAGS, HACD3, DSEL, NLK, CAVIN2, ALG12, SRF, CHD2, SPRYD3, FBXO3, TBC1D4, TRIM46, KIAA1549L, RARA,
RORA, TIMELESS, ENSG00000285253, APPL1, KCNK3, PIGV, PPM1H, PCDHGC5, TMEM256-PLSCR3, PPT1, RETREG1, BBS7, ENSG00000288695, AGO4, DDX3Y, MRM2, ACSL6, DAGLA, CREB3L1, TIPRL, SNIP1, MGAT5, MYO5A, SLC2A8, TRPS1,
PCCB, ARF3, RBM17, NSG1, GATC, LRRCC1, KCNF1, SEC63, CHSY3, SH3TC2, CHD9, EARS2, AP2B1, ATMIN, UBE2Q1, PPFIA2, HEG1, DCAF1, ENSG00000272921, FAM89B, PRPF39, TAB2, DUSP26, DDX3X, PRICKLE1,
LSS, TBX1, MAP3K1, GABRG1, RNF138, WDR6, KDM4A, GGA3, CNTN1, ADRB2, CEP70, FBH1, LZIC, ZNF805, C6orf62, ADGRV1, THBD, ELP1, MYO5C, IFFO2, IL16, POLD1, CERCAM, GPD2, SSH2,
MGAT3, NDE1, PCNX4, KCTD10, ARF4, PIK3R4, RBM43, YTHDF2, UBR1, RASGEF1C, EFR3B, SLC37A2, SMYD4, ZC3H6, LIN9, ANKIB1, DHTKD1, NIBAN1, TEX2, RPL4, COPG2, OXSR1, DLGAP2, GTF2H4, ZGPAT,
IRF2, PEG10, RABEP1, CEP170, ATP5MC1, ZSCAN25, ARSB, CTSD, GGT5, ANKRD12, DIAPH1, RGS5, EOGT, TIMM17B, LAMP1, ATP6V0A2, PHACTR3, CENPU, FEN1, NFIA, MRPL44, TFDP1, TCF4, MYOM1, PFKP,
BLTP3A, MTFP1, C9orf40, CFAP263, FRAS1, DCAF17, PIAS1, TMEM8B, LRIF1, AGPS, CTRB2, PAM, TMOD2, LSM14B, TOR1AIP1, SKIC2, VBP1, STK3, ENSG00000285505, POLH, LDB1, GPT2, EXOSC5, SMARCA4, CCPG1,
DOCK1, AHCYL2, RANBP6, SRM, ZFAND5, TRPC5, EIF2B4, VTA1, KLHL24, RASSF5, FOXK2, TUBB4A, KANK2, OSBPL6, VPS28, RAB31, ENSG00000267699, KANK1, NMNAT2, GAN, AK5, ARSJ, STX17, NAXD, TMEM135,
APBA2, FBXO44, SVIL, MSANTD4, SUPV3L1, ENSG00000261915, ENO1, NPEPL1, PRKAR1B, MAP3K4, GSN, ZXDA, MROH1, APPBP2, TMEM101, SLC35B4, ENSG00000262302, ATAD3C, TBC1D17, ARHGAP1, PTDSS1, C2CD5, GFAP, CAMK1D, PSMD11,
NT5DC1, NAA15, RAB9B, PTPRJ, ARL4D, ENSG00000285330, COL7A1, RASSF7, GNPTAB, MGST3, RCOR3, ARB2A, NBR1, PPP4R3B, ULK2, EIF2B2, UFL1, ATP2B1, PIK3R2, CEP78, KALRN, CLOCK, DCTN2, SLITRK1, H3C2,
NAP1L5, AMIGO1, SALL1, TIMM23, OTOG, UTRN, WDR47, SLC35E3, PHC1, ACSS2, PPDPF, AMER2, ZNF770, TMEM165, PPIL2, PRR33, DLX5, PHKA1, C14orf93, AMIGO2, LAS1L, HDGFL2, KIT, SLIT1, PLPPR4,
PABPC3, ATXN1L, ADCY3, TCIRG1, BICD1, ZYG11B, SMARCC1, GPR176, EXOSC3, SCN2A, YARS1, USP13, EEF1AKMT3, SYNRG, SMCHD1, NTPCR, MBTPS2, TUBA1B, DPH5, PRPF3, GUF1, AUTS2, THUMPD2, UBQLN1, PTPN4,
PDLIM5, ANKMY2, COPB2, TIRAP, FBLN5, CDKAL1, ACAP2, CHST12, PATZ1, PSME4, EMP1, NONO, ZC3H4, PCNT, ADAMTS10, CYLD, TENM3, HIVEP2, PLEKHO1, PPP1R3B, VAV2, EME1, SEMA7A, ENSG00000272305, RABGAP1,
MFSD6, TRIM37, PDZD4, ENSG00000259371, PTPRM, SCN4B, HIPK3, BEX3, CDC23, XXYLT1, NPRL3, CWF19L1, WDR7, PAIP1, HCFC2, HNRNPA2B1, KAT6B, USP32, TUBGCP4, SPTSSA, TMEM198, RUVBL2, CNTFR, UNC5D, CIT,
KANSL1L, VAT1L, SIMC1, H2BC9, IFT70B, NVL, TM6SF1, LHX2, ZDHHC23, CTDNEP1, DGLUCY, INCENP, SOWAHC, GNG12, DNAJC18, VPS36, SLC25A19, ENSG00000289027, NCAPG, PITRM1, H2AC12, CPEB2, LANCL1, CIAO3, PRUNE2,
SOCS6, MAGI1, ADPRS, EIF4ENIF1, ENSG00000249590, SLC25A13, ARPC5L, RBMS1, ADCYAP1R1, CCDC18, COL4A1, ADAM19, ENSG00000289694, ZC2HC1A, YEATS2, MAP4K2, FRY, PIK3C2B, BCL7B, GPATCH4, FAIM2, RIOX2, HAUS3, TDRD3, YWHAB,
ACO1, CLPTM1L, PSMC5, DET1, PPT2, SNX17, NAA35, TMX4, DDX50, CCDC149, ALDH18A1, COG1, DISP2, CDSN, DIP2B, TRAK1, FARP1, C8orf34, GAD2, SPARCL1, PCDH9, PSIP1, CDC42SE2, GAR1, ERCC6,
FOXO3B, ATP6V1C1, SORCS2, CEMIP2, SH3BGRL3, KIF5C, KLHL26, MTHFD1, NNAT, TAF15, OSBPL3, NME1-NME2, TOP1, CASD1, PCBP4, UBXN2B, NCBP3, SOX5, GLYR1, TBCE, ENSG00000272410, ARID4B, CASP3, SLC25A24, PDLIM2,
OCIAD1, SEPHS1, MFSD8, PEF1, CYP1A1, HMGCS1, UBE2Q2, SLCO3A1, RABEPK, MAP6, MGME1, ENSG00000173867, CRACR2A, CPNE1, TTLL11, GRB10, DCX, PLEKHG3, EPHB2, ACVR2B, DCP2, STX3, SNX30, MARF1, TXNDC12,
LATS1, GOPC, NAAA, LEPROTL1, NALF1, MAP4K4, TWF2, CEP104, RANBP9, NT5E, MTCH1, ACBD3, SLC6A9, PGAP6, SNAI2, SLIT2, ENSG00000257921, MTMR9, SYCP2, DGKB, ADAM23, PPIH, CDS2, RUFY3, FAM168A,
PSMA7, OGT, SH3GLB1, RALGAPA1, NFXL1, DOCK10, ARNT, PLCG1, SLBP, PDF, ANXA5, NUP214, CNEP1R1, TCF12, ING4, FBXO43, PSMD13, ROCK2, MAN2C1, APBA1, PCYOX1, F2R, KIAA1586, SLC19A1, CEP76,
TENM4, ZNF414, ANXA11, ICE2, SLC12A2, APMAP, DOP1A, RAB12, TMEM237, CALCOCO1, IQCJ-SCHIP1, ATXN2L, SORL1, SSTR4, FAM91A1, ENSG00000285777, ANKRD13C, TRIM7, ZNF664, CLSTN2, SLC8A2, RTN1, SMC5, CROT, TTN,
SMURF2, PEX1, DSC2, HMGN4, FBLN1, BAIAP2L1, WDR33, SLC6A1, STMN2, BRF2, SYNJ1, ZNRD2, MAPK14, BLTP3B, ADAMTS8, TTLL5, TOMM20, ERI2, RAB2B, NEO1, HMGCLL1, C17orf58, ARPP19, VAC14, EPHA4,
MAP2K6, NRXN2, SAR1A, CAPN15, SREK1, SELENOP, ALS2, TRPV2, MEST, GLG1, PCNX2, NUP188, MIIP, TNFAIP1, ENSG00000273398, ZNF212, PTPN21, ARHGAP32, CYTH2, AXL, H2BC26, UBA2, CREM, AGPAT4, NXPH2,
HYKK, C3orf70, RANBP17, ARFIP2, TRIP11, SLC9A7, CCNT2, ARK2C, BTBD8, WASF3, TYRO3, COG5, MYO1C, SNX29, HECW2, RB1CC1, GGPS1, SEC24A, ZCCHC10, PLOD3, CDCA7L, DHX32, ZBTB33, ZCCHC2, SLC7A14,
OAZ2, CCDC142, DNAJC6, ACAT2, PTPN13, THAP4, PCDH19, ARIH2, STAU2, GRSF1, MYH10, EFHD2, LRRC7, FOXF1, SEPSECS, TPMT, TFAM, USP35, OGFRL1, PPP3CA, ENSG00000284431, URB1, TUG1, SMG6, DCTN1,
AGGF1, XPR1, MTX2, ENSG00000203546, PKN1, DAPK3, ATF4, VPS37B, DERPC, FAM193A, LYSMD3, PREPL, H2BC12, UBXN4, LRRC75B, CMSS1, KBTBD11, WDR1, KCTD13, EXOC6B, TJP1, TTBK2, MED23, GET4, SMAP1,
UTP6, PPIP5K2, ENSG00000259522, USP24, MGA, SAA1, PCF11, FMOD, RIN2, KANSL3, GREB1, NUP210L, HTT, FRMD6, ICAM5, H2BC6, ZCCHC3, VPS8, IL4R, SEMA5B, KLHL13, MAGI2, ERP44, SLC35G2, TLR4,
OSR2, EIF3CL, PLXNA1, CDK9, LRP12, ITPR1, FOXI3, RAD23B, DES, MMP16, POSTN, ARGLU1, ATP1A3, SNTA1, SET, GOT1, ZC3HC1, YTHDF3, HMBOX1, PHLPP1, RGS7, FARP2, PARD3, KTN1, LRP1,
TMOD3, ATP6V1G2, SCAF8, ENSG00000271741, CEP131, GTF2F2, NSD3, XRN1, IPO7, ETV5, TMEM266, TOM1L1, CETN2, BUB1, SGIP1, RIMS3, GMCL1, NAA25, ARFGAP1, ATRNL1, CHAC2, USP5, MAP3K20, CNTNAP1, AKR7A2,
APC, RECQL4, DBT, RIMBP2, LTBP1, MARCHF2, BAZ2B, H4C16, DNER, TBC1D22B, KICS2, TTC17, DBNDD1, CLSTN3, SCAP, MAPT, PCDH17, DNAJB14, SEMA3C, EIF2S1, KIAA0586, NDUFC2, H2AC13, HIRIP3, NANOS1,
AASS, AKR1A1, TEF, YWHAG, ATXN1, TOPORS, USP8, CLDN7, RRN3, RAF1, GUCY1A2, SPRING1, ELAVL2, DAZAP1, RYR2, DENND5B, ENSG00000285589, ZDHHC17, PRKAG2, FHL1, IQSEC1, HEATR5A, NUP88, SCYL3, UQCRH,
NUTF2, HMCN1, ENSG00000288710, NKTR, RBSN, TSPAN13, TEX10, NUCB1, TRMT61B, PYCR3, E2F4, SPAST, SPTBN2, UVSSA, COBLL1, USP9Y, MAK16, RLF, HECTD2, CDKL2, AQR, FZD4, AKT2, CSMD1, HIRA,
PDCD2, FAHD2B, TP53BP1, REPS1, UBOX5, GPRASP2, PLA2G12A, SH3GLB2, MROH7-TTC4, PCLO, BCL2, ORMDL1, RUSC1, DYM, MT2A, HSP90AB1, CSRNP3, DPP8, ROBO1, RPA2, ZBTB34, NRM, RINT1, DDX17, ANK2,
TBC1D20, PPM1L, CRLS1, SKIC8, DPYSL3, TNPO1, NT5DC2, CHRM3, KIDINS220, MYLK, TRIO, PHACTR2, PALM2AKAP2, GNB4, CDK14, ENSG00000266997, CD164, HSPD1, RGL1, ELF4, FBXL20, STK39, RFXANK, TXNDC5, EMX2,
MAP3K7, SOWAHB, GAB2, JAKMIP1, KIF20A, NOP9, FERMT1, ABHD13, ENSG00000286192, RBM5, GRINA, RET, LRRC3B, TGFB1I1, IDH3B, PRPF31, SLC31A1, SELENOF, ACADVL, ADSL, MTREX, CCDC146, IQGAP1, ATP11B, NFATC2,
TSPOAP1

Targets supported by HITS-CLIP, Luciferase Reporter Assay (2):
E2F6, RAP1B

Targets supported by HITS-CLIP, Luciferase Reporter Assay, PAR-CLIP (3):
MAPK1, CDKN1A, MAD2L1

Targets supported by HITS-CLIP, Luciferase Reporter Assay, PAR-CLIP, qCLASH (1):
- LYPD3 (LY6/PLAUR domain containing 3)

Targets supported by HITS-CLIP, Luciferase Reporter Assay, Western Blot (1):
MPL

Targets supported by HITS-CLIP, Microarrays (5):
- CFL2 (cofilin 2)
- FAM217B (family with sequence similarity 217 member B)
- GPHN (gephyrin)
- IMPDH1 (inosine monophosphate dehydrogenase 1)
- MEIS1 (Meis homeobox 1)

Targets supported by HITS-CLIP, Microarrays, PAR-CLIP (1):
- TP53BP2 (tumor protein p53 binding protein 2)

Targets supported by HITS-CLIP, PAR-CLIP (1023):
AAK1, AARS1, AATF, ABCC1, ABCC5, ABCF1, ABHD2, ABHD4, ABHD8, ABI2, ABL1, ABL2, ACACA, ACIN1, ACP2, ACTB, ACTN1, ACTN4, ADAM10, ADAM9, ADAR, ADCY6, ADGRB2, ADGRE5, ADGRL1,
ADGRL2, ADIPOR1, ADIPOR2, ADNP, AFDN, AFF4, AGAP3, AGFG1, AGFG2, AGO1, AGO2, AHDC1, AIMP2, AIP, AKNA, ALAS1, ALDH3A2, ALG8, ALMS1, AMOTL2, AMPD2, ANKHD1-EIF4EBP3, ANKRD11, ANKRD17, ANKRD52,
ANP32A, ANP32B, ANP32E, AP1G1, AP2A1, AP2M1, AP3D1, APEX1, APOBEC3C, APP, APTX, AR, ARFGEF3, ARHGAP17, ARHGAP21, ARHGAP23, ARHGAP35, ARHGAP5, ARHGDIA, ARHGEF12, ARHGEF17, ARID1A, ARID1B, ARIH1, ARL6IP1,
ARMH3, ARPC1A, ARRDC3, ASAP1, ASCC3, ASPH, ASXL1, ATF7IP, ATG13, ATG4B, ATG9A, ATN1, ATP1A1, ATP2A2, ATP6AP1, ATPAF1, ATXN2, ATXN7L3, ATXN7L3B, AUP1, BACE1, BAG6, BAHCC1, BAP1, BAZ1A,
BAZ1B, BAZ2A, BBX, BCL2L12, BCL9, BCL9L, BCORL1, BICRA, BICRAL, BIRC6, BLOC1S2, BLTP1, BLTP2, BPGM, BPTF, BRD2, BRD4, BRWD1, BSDC1, BTBD7, BTG1, BUD23, C18orf32, CAB39, CACUL1,
CAD, CALM1, CALM3, CALR, CALU, CAMSAP1, CAND1, CANT1, CANX, CAPRIN1, CARS1, CASC3, CASKIN2, CBFA2T2, CBL, CBX5, CBX6, CCDC117, CCDC6, CCND1, CCND2, CCND3, CCT8, CD200, CD276

microRNA: hsa-miR-28-5p
